Organism: Gallus gallus
Source: Gene Ontology annotations
Aspect: biological process
Evidence codes: IBA biological aspect of ancestor; IEA electronic annotation

Genes annotated directly (2):
- TRMT10A (tRNA methyltransferase 10A): involved in, IBA; IEA
- TRMT10B (tRNA methyltransferase 10B): involved in, IBA

GO term: tRNA N1-guanine methylation
The process whereby a guanine in tRNA is methylated at position N1 of the guanine.
Identifier: GO:0002939
Parent terms: is a tRNA methylation
